# eIF3a

Organism: Drosophila melanogaster
Source: FlyEnrichr library KEGG 2019
Set type: genes taking part in a curated pathway

Genes (14):
- snRNA:U2:14B (small nuclear RNA U2 at 14B)
- CG14712 (uncharacterized protein)
- RNaseZ (Ribonuclease Z)
- eIF4A (eukaryotic translation initiation factor 4A)
- Nxt1 (NTF2-related export protein 1)
- Sec13 (Secretory 13)
- eIF4EHP (eukaryotic translation initiation factor 4E homologous protein)
- eIF3f2 (eukaryotic translation initiation factor 3 subunit f2)
- eIF2beta (eukaryotic translation initiation factor 2 subunit beta)
- Rpp14b (Ribonuclease P/MRP subunit p14 b)
- eIF3f1 (eukaryotic translation initiation factor 3 subunit f1)
- tsu (tsunagi)
- eIF4G1 (eukaryotic translation initiation factor 4G1)
- eIF4B (eukaryotic translation initiation factor 4B)
